Term: bone marrow (part 1 of 3)
Species: Sus scrofa
Database: TISSUES (Jensen lab), experiments channel; confidence from 1 to 5
Description: The soft, fatty, vascular tissue that fills most bone cavities and is the source of red blood cells and many white blood cells.
Identifier: BTO:0000141
Parent terms: part of skeletal system
Aspect: BrendaTissueOBO

Genes annotated directly: confidence 0, Array (4438):
A0A286ZS45_PIG, A0A287ANY8_PIG, A0A287AP59_PIG, A0A287ARF8_PIG, A0A287ATV8_PIG, A0A287AW63_PIG, A0A287AZS3_PIG, A0A287B4H3_PIG, A0A287B5P1_PIG, A0A287B8J8_PIG, A0A287BGX5_PIG, A0A287BHN8_PIG, A0A287BI91_PIG, A0A287BMT3_PIG, A0A287BRI2_PIG, A0A5G2Q838_PIG, A0A5G2QDW9_PIG, A0A5G2QE41_PIG, A0A5G2QED1_PIG, A0A5G2QGQ9_PIG, A0A5G2QKY7_PIG, A0A5G2QVQ2_PIG, A0A5G2QZ01_PIG, A0A5G2QZE0_PIG, A0A5G2R693_PIG,
A0A5G2R6Z1_PIG, A0A5G2R9S5_PIG, A0A5G2RDH0_PIG, A0A5G2RFA1_PIG, A0A5G2RGZ8_PIG, A0A5G2RHI4_PIG, A0A5G2RNA6_PIG, A1BG, A1CF, AAAS, AADAT, AAGAB, AAK1, AARS1, AATF, ABAT, ABCA1, ABCA3, ABCA6, ABCA9, ABCB1, ABCB11, ABCB5, ABCB6, ABCC1,
ABCC10, ABCD2, ABCF2, ABCG8, ABHD11, ABHD14A, ABHD17C, ABHD4, ABHD6, ABI2, ABITRAM, ABL2, ABRACL, ABTB3, ACAD10, ACADM, ACADS, ACAT1, ACAT2, ACBD3, ACBD5, ACE, ACKR1, ACKR5, ACMSD,
ACOT13, ACOT9, ACOX3, ACP3, ACR, ACSF2, ACSM5, ACSS2, ACTL6A, ACTR3B, ACVRL1, ADAD1, ADAM11, ADAM15, ADAM2, ADAM21, ADAM32, ADAMDEC1, ADAMTS12, ADAMTS15, ADAMTS19, ADAMTS2, ADAMTS4, ADAMTS8, ADAMTSL4,
ADAP2, ADAR, ADARB1, ADAT2, ADCK1, ADCY10, ADCY5, ADGRA3, ADGRB2, ADGRF3, ADGRG5, ADGRG7, ADH1C, ADHFE1, ADI1, ADIG, ADNP2, ADORA3, ADPGK, ADPRH, ADPRS, ADRA1B, ADRA2A, ADRA2B, ADRB1,
ADSL, AEBP1, AEN, AFG1L, AFG2A, AFG2B, AGAP1, AGAP3, AGBL5, AGMO, AGPAT4, AGTR2, AGTRAP, AHCYL1, AIFM1, AIG1, AKAP10, AKAP17B, AKAP9, AKIRIN2, AKNA, AKR1B1, AKR7A2, AKT1S1, AKT2,
AKT3, ALB, ALDH16A1, ALDH1L1, ALDH1L2, ALDH3A2, ALDH4A1, ALDH5A1, ALG13, ALG5, ALG6, ALG9, ALKBH2, ALKBH4, ALKBH6, ALKBH8, ALOX15, ALOX15B, ALPK2, ALPL, ALS2, ALX1, AMBP, AMBRA1, AMDHD1,
AMDHD2, AMER1, AMFR, AMIGO1, AMMECR1, AMZ1, ANAPC10, ANAPC11, ANAPC13, ANAPC15, ANAPC2, ANAPC5, ANAPC7, ANGEL2, ANGPT1, ANGPT4, ANGPTL7, ANK3, ANKLE1, ANKMY2, ANKRD11, ANKRD13B, ANKRD22, ANKRD27, ANKRD42,
ANKRD46, ANKRD49, ANKRD6, ANKRD60, ANKS1A, ANKS3, ANKS6, ANLN, ANO9, ANP32E, ANTKMT, AOAH, AP1AR, AP1S1, AP1S2, AP3M2, AP4B1, AP4S1, AP5S1, APBB1, APEH, APH1B, APLF, APLP1, APOA1,
APOBEC3B, APOBR, APOE, APOO, APPBP2, APTX, AQP2, AQP4, AQP8, AQP9, ARAP1, ARAP2, ARF3, ARFIP1, ARGLU1, ARHGAP11A, ARHGAP12, ARHGAP15, ARHGAP17, ARHGAP18, ARHGAP21, ARHGAP23, ARHGAP24, ARHGAP25, ARHGAP28,
ARHGAP29, ARHGAP30, ARHGAP36, ARHGAP39, ARHGAP4, ARHGAP42, ARHGAP45, ARHGAP6, ARHGEF1, ARHGEF10L, ARHGEF11, ARHGEF15, ARHGEF26, ARHGEF39, ARHGEF40, ARHGEF5, ARHGEF7, ARID1B, ARID3B, ARID4B, ARID5A, ARL1, ARL11, ARL2BP, ARL6,
ARL8B, ARMC7, ARMC9, ARNT2, ARPC3, ARPIN, ARPP21, ARRDC3, ARSJ, ART1, AS3MT, ASAH2, ASAP2, ASAP3, ASB13, ASB4, ASB7, ASB8, ASCL4, ASF1A, ASNS, ASPA, ASPH, ASPHD2, ASPM,
ASPN, ASTE1, ASXL1, ASXL3, ATF5, ATG13, ATG14, ATG16L1, ATG2A, ATG4C, ATG9A, ATG9B, ATIC, ATL1, ATOH8, ATOSB, ATP10A, ATP10B, ATP10D, ATP13A4, ATP1A4, ATP1B2, ATP1B4, ATP4B, ATP5ME,
ATP5MG, ATP5MK, ATP6V0A4, ATP6V0D1, ATP6V0D2, ATP6V1B1, ATP6V1D, ATP6V1F, ATP6V1H, ATP8B2, ATPAF2, ATR, ATXN1L, ATXN2L, ATXN7L1, ATXN7L2, ATXN7L3, AUNIP, AVP, AVPR1B, AWAT2, AXIN2, AZI2, B3GALT1, B3GAT1,
B4GALT2, B4GALT3, B4GAT1, BACC1, BAG1, BAIAP2, BAMBI, BANP, BAX, BBS12, BCAM, BCAP29, BCAP31, BCAS1, BCAS4, BCL11A, BCL2L13, BCL3, BCL7B, BCL9, BCOR, BCORL1, BDH2, BEND4, BET1,
BEX1, BEX5, BHLHA9, BHLHE41, BICD2, BICDL1, BICRA, BID, BIN3, BLM, BLOC1S1, BLOC1S5, BLTP2, BLTP3B, BLVRA, BLVRB, BLZF1, BMAL2, BMI1, BMP1, BMP3, BMP6, BMP7, BMPER, BNC2,
BNIP1, BOK, BOLA1, BOLA3, BOLL, BPIFA1, BPIFB2, BPNT1, BRAT1, BRD7, BRINP2, BRMS1L, BROX, BRPF3, BSPRY, BTBD17, BTBD19, BTBD8, BTC, BTD, BTG3, BTN1A1, BTNL2, BUB1B, BUD13,
BUD23, BZW2, C11orf1, C11orf53, C11orf54, C11orf80, C12H17orf75, C12orf29, C12orf49, C12orf50, C12orf65, C14H22orf15, C14H8orf74, C15H2orf69, C15orf39, C15orf48, C16orf58, C17H20orf173, C19orf12, C19orf54, C1GALT1, C1orf112, C1orf210, C1QTNF7, C1RL,
C2CD2, C2CD2L, C2CD3, C2orf72, C3orf18, C4BPA, C4H1orf162, C4orf46, C5AR2, C5H22orf23, C5orf15, C5orf30, C5orf34, C6H19orf18, C6H1orf141, C6orf62, C7, C7orf25, C7orf50, C8G, C8orf37, C9, C9orf131, C9orf72, CA10,
CA11, CA13, CA5B, CAB39L, CACHD1, CACNA1D, CACNA1E, CACNA1I, CACNA2D4, CACNB1, CACNB2, CACNG5, CACNG6, CADM3, CADM4, CADPS2, CALHM4, CALY, CAMK1, CAMK1D, CAMK2N1, CAMKK1, CAMKK2, CAMKV, CAMSAP1,
CAMSAP2, CAPG, CAPN5, CAPN6, CAPN7, CAPRIN2, CARD19, CARHSP1, CARM1, CARMIL1, CARNMT1, CASD1, CASP10, CASP3, CASP8, CASP8AP2, CASP9, CASR, CASS4, CASZ1, CATSPER2, CATSPERT, CBFA2T3, CBLN3, CBLN4,
CBR4, CBX8, CBY2, CC2D1B, CC2D2A, CC2D2B, CCAR2, CCDC102A, CCDC107, CCDC12, CCDC120, CCDC126, CCDC136, CCDC137, CCDC14, CCDC146, CCDC148, CCDC15, CCDC185, CCDC188, CCDC24, CCDC33, CCDC47, CCDC59, CCDC60,
CCDC61, CCDC71, CCDC74B, CCDC88A, CCDC9, CCDC90B, CCKBR, CCL11, CCL17, CCL19, CCL21, CCL24, CCL4, CCM2, CCN4, CCN5, CCNB1IP1, CCNC, CCNE2, CCNG2, CCNJ, CCNQ, CCNYL1, CCR9, CCT6A,
CCT8L2, CD1.1, CD180, CD19, CD200, CD226, CD247, CD248, CD28, CD300LB, CD300LG, CD34, CD38, CD3E, CD40, CD40LG, CD44, CD72, CD79B, CDADC1, CDC123, CDC14A, CDC20, CDC25A, CDC26,
CDC34, CDC37L1, CDC40, CDC42BPB, CDC42EP4, CDC6, CDCA7, CDCA7L, CDCP1, CDH12, CDH16, CDH18, CDH23, CDH24, CDH6, CDIP1, CDK1, CDK11, CDK14, CDK2, CDK2AP1, CDK3, CDK5R1, CDK8, CDKAL1,
CDKL1, CDKN1A, CDKN2AIP, CDKN3, CDON, CDPF1, CDS1, CDX2, CDYL, CEACAM16, CEBPE, CEBPG, CECR2, CELA1, CELA2, CELF1, CELF6, CELSR3, CENPA, CENPC, CENPE, CENPF, CENPK, CEP104, CEP128,
CEP135, CEP152, CEP170B, CEP20, CEP290, CEP295, CEP41, CEP43, CEP55, CEP57L1, CEP68, CEP76, CEP78, CEP85L, CEP89, CEP97, CERKL, CERS6, CERT1, CES1, CES3, CFAP157, CFAP184, CFAP45, CFAP97,
CFI, CFL2, CFTR, CGNL1, CGREF1, CGRRF1, CH25H, CHADL, CHCHD10, CHD1, CHD1L, CHD7, CHDH, CHGB, CHIT1, CHL1, CHM, CHMP1A, CHMP4C, CHN1, CHORDC1, CHPF, CHRD, CHRDL2, CHRNA1,
CHRNA9, CHST10, CHST12, CIAO2B, CIART, CIB2, CIDEA, CILP, CINP, CISD3, CISH, CITED4, CIZ1, CLASRP, CLCA4, CLCC1, CLCN1, CLCN5, CLDN14, CLDN16, CLDN18, CLDN23, CLDN8, CLEC11A, CLEC12A,
CLEC14A, CLEC16A, CLEC19A, CLEC1A, CLEC2B, CLIC2, CLIP4, CLK3, CLPTM1L, CLSPN, CLVS2, CMSS1, CMTM6, CMTM7, CMTR1, CMTR2, CNDP1, CNDP2, CNGA2, CNIH1, CNIH3, CNKSR1, CNKSR3, CNNM2, CNPY2,
CNR2, CNST, CNTFR, CNTN1, CNTN3, CNTN5, CNTN6, CNTNAP5, CNTROB, COG1, COG2, COG5, COG8, COL11A1, COL13A1, COL14A1, COL15A1, COL19A1, COL21A1, COL26A1, COL27A1, COL4A1, COL4A2, COL4A4, COL8A2,
COL9A1, COL9A2, COLEC10, COLGALT2, COMMD2, COMMD4, COMMD6, COMTD1, COP1, COPS5, COPS7A, COPS8, COPS9, COQ10B, COQ8A, CORIN, CORO2A, CORO2B, COX15, COX17, COX18, COX7A2, CPN1, CPNE4, CPNE5,
CPOX, CPS1, CPSF2, CPSF4, CPXM1, CPXM2, CRABP2, CRACR2A, CRADD, CREB3, CREB3L4, CRISP1, CRISP2, CRISP3, CRISPLD1, CRNN, CROT, CRPPA, CRTAP, CRTC2, CRY1, CRYBB2, CRYBG1, CRYGN, CRYL1,
CRYZL1, CSF3, CSK, CSKMT, CSNK1G1, CSNK1G2, CSNK1G3, CSPP1, CSRNP1, CSRP2, CST7, CSTF3, CTBP2, CTCFL, CTDP1, CTNNA2, CTNNA3, CTNNBIP1, CTNNBL1, CTNND2, CTNS, CTRB2, CTRL, CTSO, CTSV,
CTTNBP2, CUEDC1, CUL2, CUL4B, CUL5, CUTA, CUX1, CWC22, CXCL10, CXCL11, CXCL16, CXCR3, CXorf21, CXXC1, CXXC5, CYB561D1, CYB5A, CYB5R1, CYB5R4, CYBC1, CYLC2, CYP11A1, CYP19A1, CYP27A1, CYP2B6B,
CYP2J34, CYP2U1, CYP2W1, CYP4V2, CYP7B1, CYSLTR2, DACT1, DALRD3, DARS1, DARS2, DAZAP1, DBF4, DBH, DBNDD1, DBNL, DBP, DBT, DCAF12, DCAF13, DCAKD, DCLK2, DCLRE1C, DCP1B, DCPS, DCSTAMP,
DCTN2, DCTN3, DCUN1D4, DCX, DDN, DDX10, DDX23, DDX42, DDX46, DDX47, DDX52, DDX54, DDX55, DDX60, DECR2, DEF6, DEFB1, DEFB110, DENND11, DENND2C, DENND3, DENND4B, DENND4C, DEPDC1B, DEPP1,
DET1, DFFA, DFFB, DGAT1, DGKA, DGKE, DGKZ, DGUOK, DHCR7, DHDDS, DHRS4, DHRS7C, DHRS9, DHTKD1, DHX32, DHX40, DHX57, DHX58, DIABLO, DIO3, DIP2B, DIPK2A, DIS3L, DIS3L2, DISP2,
DISP3, DKK1, DLD, DLG2, DLGAP5, DLL4, DLST, DLX1, DLX3, DMAP1, DMRTA2, DMRTB1, DMTN, DMXL1, DNAAF2, DNAAF8, DNAH11, DNAH9, DNAJB12, DNAJB14, DNAJB3, DNAJB4, DNAJC12, DNAJC14, DNAJC15,
DNAJC16, DNAJC2, DNAJC21, DNAJC27, DNAJC5B, DNAJC5G, DNAJC7, DNAL1, DNASE1L3, DNTTIP1, DNTTIP2, DOC2A, DOCK11, DOCK3, DOCK4, DOCK9, DOK7, DOLK, DOLPP1, DONSON, DOP1A, DPCD, DPF1, DPF3, DPH5,
DPP3, DPP8, DPPA2, DPPA5, DPT, DPYS, DQX1, DRAM2, DRD2, DRG1, DSC1, DSCAM, DSE, DSG1, DSN1, DSTYK, DTL, DTWD1, DTX3L, DUOX2, DUSP16, DUSP26, DUSP28, DUSP3, DUSP4,
DUSP5, DVL1, DYNC1I1, DYNC1I2, DYNLT3, DYRK2, DYRK3, DYSF, DZIP3, E2F1, E2F3, E2F5, E2F6, EAF2, EAPP, EBAG9, EBF2, EBP, ECD, ECHDC1, ECHDC3, ECHS1, EDA, EDAR, EDARADD,
EDC3, EDC4, EDEM2, EDNRA, EED, EEF2K, EEF2KMT, EEIG2, EFCAB14, EFEMP1, EFL1, EFNA5, EFNB2, EFR3B, EFS, EGF, EGFL6, EGFL7, EGLN2, EHBP1, EHD4, EIF1AD, EIF2AK1, EIF2AK2, EIF2AK3,
EIF2B2, EIF2B3, EIF2D, EIF2S1, EIF3D, EIF3J, EIF3M, EIF4ENIF1, EIF5B, ELAC1, ELAPOR1, ELAPOR2, ELAVL3, ELK4, ELL, ELL2, ELMOD1, ELMOD2, ELOVL1, ELP1, ELP2, EMC1, EMC2, EMC3, EMC8,
EMC9, EME1, EMG1, EMID1, EMILIN1, EMILIN2, EMILIN3, EML2, EML3, EML5, ENGASE, ENOX2, ENPEP, ENSA, ENTPD5, ENTPD8, ENTR1, ENTREP2, EPB41L3, EPHA2, EPHA8, EPHB2, EPHB3, ERCC6L2, ERCC8,
ERGIC1, ERGIC3, ERH, ERICH3, ERLEC1, ERMP1, ERO1B, ESAM, ESCO1, ESCO2-2, ESF1, ESPNL, ESR2, ESRRB, ESS2, ESYT2, ETFRF1, ETNPPL, ETV1, ETV3, EVI5, EVI5L, EVL, EXD2, EXD3,
EXO1, EXO5, EXOC3L2, EXOC6, EXOSC1, EXOSC3, EXOSC4, EXOSC8, EXPH5, EZH1, F12, F1RHG2_PIG, F1RI37_PIG, F1RJ99_PIG, F1RN91_PIG, F1RNR1_PIG, F1RPC9_PIG, F1RYF6_PIG, F1S1H9_PIG, F1S1S3_PIG, F1S501_PIG, F1S6S2_PIG, F1S987_PIG, F1S9H7_PIG, F1SCQ0_PIG,
F1SER8_PIG, F1SMF9_PIG, F1SMH2_PIG, F1SSN1_PIG, F1SUX2_PIG, FA2H, FAABTP, FAAH, FAIM, FAM110B, FAM114A1, FAM114A2, FAM117B, FAM120B, FAM131C, FAM149A, FAM149B1, FAM170B, FAM171A1, FAM171A2, FAM171B, FAM185A, FAM193A, FAM199X, FAM20C,
FAM217B, FAM221B, FAM229B, FAM234B, FAM25A, FAM3A, FAM3B, FAM53C, FAM76B, FAM78A, FAM78B, FAM81A, FAM89A, FANCB, FANCE, FANCI, FANCL, FANCM, FAR1, FARP1, FAS, FASLG, FASTKD4, FAXDC2, FBLN2,
FBLN5, FBLN7, FBXL18, FBXL6, FBXO17, FBXO24, FBXO3, FBXO39, FBXO4, FBXO42, FBXO48, FBXO5, FBXO6, FCAMR, FCGBP, FCRLA, FCSK, FDXACB1, FEM1C, FES, FFAR2, FFAR4, FGB, FGD2, FGD5,
FGF12, FGF20, FGF21, FGF23, FGF6, FGF8, FGFR3, FGGY, FGL2, FHDC1, FHIP1B, FHIP2B, FHL2, FIBIN, FIGLA, FIGN, FILIP1L, FIS1, FITM1, FITM2, FJX1, FKBP1B, FKBP3, FKBP4, FKBPL,
FKRP, FLOT2, FLRT2, FLVCR1, FLYWCH1, FMN2, FMNL1, FMO2, FNDC4, FNDC5, FNDC8, FNTB, FOLH1B, FOLR2, FOXA2, FOXA3, FOXB1, FOXD4, FOXE3, FOXF2, FOXI1, FOXM1, FOXP2, FOXRED2, FREM2,
FRG1, FRMD1, FRMD4B, FRMD8, FRMPD2, FSCN1, FSD1L, FST, FSTL5, FTCD, FTH1, FTSJ1, FUBP3, FUCA1, FUNDC1, FUOM, FXN, FXR2, FXYD3, FYRD1, FZD10, FZD3, FZD6, G2E3, G6PC2,
G6PC3, GAA, GAB3, GABARAPL2, GABPB1, GABPB2, GABRB2, GABRD, GABRG2, GABRQ, GAD2, GADD45B, GADD45G, GADL1, GAL3ST1, GALK1, GALM, GALNT11, GALNT16, GALNT3, GALNT5, GALNT7, GALNT9, GALP, GALR2,
GALT, GAN, GAPT, GAPVD1, GAREM2, GARIN1A, GARIN5A, GARS1, GAS2, GAS6, GAS7, GASK1A, GAST, GATA2, GATA4, GATA5, GATAD1, GATC, GATM, GC, GCC1, GCC2, GCHFR, GCKR, GCLC,
GDAP1, GDAP1L1, GDAP2, GDF10, GDF11, GDF2, GDF9, GDPD2, GDPD5, GEMIN5, GEN1, GET1, GFER, GFI1, GFI1B, GFM1, GFOD1, GFRA2, GFRA4, GGA2, GGA3, GGH, GGNBP2, GGT1, GGT7,
GGTA1, GIGYF2, GIMAP6, GINM1, GIT1, GJA9, GJB7, GJD2, GJD4, GK, GK5, GLA, GLCE, GLI1, GLI2, GLI4, GLMN, GLMP, GLRB, GLRX3, GLT8D2, GLTPD2, GMCL1, GMFG, GMNN,
GMPR, GMPR2, GMPS, GNB1L, GNB3, GNB5, GNG13, GNG14, GNL1, GNL2, GNL3, GNL3L, GNLY, GNPAT, GNPDA2, GNPTG, GNRHR2, GOLT1B, GON4L, GOPC, GORAB, GOT1, GP1BA, GP2, GP5,
GPA33, GPAM, GPAT3, GPATCH2, GPATCH2L, GPATCH4, GPC4, GPC6, GPD1L, GPER1, GPHN, GPN1, GPR108, GPR132, GPR15, GPR158, GPR15LG, GPR160, GPR176, GPR19, GPR33, GPR37L1, GPR55, GPR63, GPR75,
GPR87, GPRASP3, GPRC5B, GPRC5C, GPS2, GPT, GPX2, GPX5, GPX7, GPX8, GRAMD1B, GRAMD1C, GRAMD4, GRAP2, GRB10, GRB14, GREB1, GREM2, GRHL2, GRIA1, GRIA2, GRIA4, GRIK2, GRIK3, GRIN2A,
GRIN3A, GRIP2, GRIPAP1, GRK7, GRP, GRTP1, GSDMD, GSDME, GSE1, GSKIP, GSPT2, GSTCD, GSTK1, GSTO1, GSTZ1, GTF2B, GTF2H3, GTF3C1, GTF3C3, GTF3C4, GTF3C5, GTF3C6, GTPBP10, GTPBP4, GTSF1,
GUCD1, GUF1, GULP1, GUSB, GXYLT2, GZMM, H2AC1, HABP4, HACD4, HADHB, HAND1, HAO1, HAO2, HAT1, HAUS5, HAUS7, HAVCR1, HAX1, HBM, HCAR1, HCK, HCN1, HCRT, HCST, HDAC2,
HDAC5, HDGFL1, HDGFL3, HEATR1, HEATR4, HECTD3, HECTD4, HELB, HEMK1, HENMT1, HEPACAM, HERC6, HES3, HES6, HEXA, HEXD, HEXIM1, HEXIM2, HEY1, HEY2, HGF, HHIP, HHLA2, HIBCH, HIGD1A,
HINT1, HINT3, HIPK3, HIRIP3, HIVEP1, HIVEP2, HJURP, HK1, HLF, HLTF, HLX, HMCES, HMGCL, HMGCLL1, HMGN3, HMGXB3, HMOX2, HMX1, HMX2, HNF1A, HNF1B, HNMT, HNRNPLL, HOMER2, HOXA13,
HOXA2, HOXA4, HOXA7, HOXA9, HOXB3, HOXB5, HOXB6, HOXB8, HOXC13, HOXD10, HOXD3, HOXD4, HOXD8, HPD, HPS1, HPS5, HPSE2, HRC, HS2ST1, HS3ST5, HS6ST3, HSD11B1, HSD17B1, HSD17B7, HSD3B1,
HSDL1, HSDL2, HSF1, HSF2, HSF2BP, HSF5, HSPA13, HSPA14, HSPB9, HTR1E, HTRA3, HTT, HYKK, HYOU1, HYPK, I3L9Z6_PIG, I3LA07_PIG, I3LFU3_PIG, I3LLG5_PIG, I3LN83_PIG, I3LP47_PIG, I3LQ36_PIG, IAH1, IAPP, IARS2,
ICAM3, ICE1, ICE2, ICMT, ID4, IDO1, IER3IP1, IFFO1, IFI35, IFI44, IFN-DELTA-5, IFNAR2, IFRD2, IFT122, IFT56, IFT88, IGF2BP1, IGF2BP2, IGFALS, IGFBP6, IGFN1, IGSF1, IGSF11, IGSF6, IGSF8,
IGSF9, IGSF9B, IHH, IKBIP, IKBKB, IKBKE, IKBKG, IKZF4, IKZF5, IL10RA, IL11RA, IL12A, IL15, IL17RC, IL18BP, IL18R1, IL1A, IL1B, IL1RAPL1, IL1RAPL2, IL21R, IL22RA1, IL22RA2, IL25, IL33,
IL34, IL5RA, IL7, ILKAP, IMMP2L, IMP4, IMPA1, IMPG1, INA, ING1, INHBA, INIP, INKA2, INMT, INO80E, INPP5A, INPP5B, INPP5F, INPP5K, INS, INSYN2A, INTS1, INTS13, INTS14, INTS2,
INTS5, INTS6L, INTS7, INTS8, INTS9, IPO7, IPO8, IQSEC3, IQUB, IRAG2, IRF1, IRF5, IRF9, IRGQ, IRS4, ISG20L2, ISM2, ISOC2, ISX, ITFG2, ITGA11, ITGA2B, ITGA6, ITGA8, ITGAL,
ITGAM, ITGB1BP2, ITGB6, ITGB7, ITGBL1, ITIH2, ITIH4, ITK, ITPKC, ITPR3, IVL, IZUMO1R, IZUMO2, IZUMO3, JADE1, JADE3, JAG1, JAG2, JAK2, JAM2, JAM3, JAML, JMJD6, JMJD8, JMY,
JPH2, JUNB, K7GLM8_PIG, K7GSB8_PIG, KANK1, KANSL2, KASH5, KAT2A, KAT8, KATNA1, KATNB1, KATNIP, KAZALD1, KBTBD3, KBTBD7, KBTBD8, KCNA3, KCNB1, KCNC1, KCNC3, KCNC4, KCND2, KCND3, KCNG1, KCNG2,
KCNG3, KCNG4, KCNH2, KCNIP1, KCNJ11, KCNK1, KCNK10, KCNK15, KCNMA1, KCNMB3, KCTD1, KCTD10, KCTD11, KCTD12, KCTD17, KCTD2, KCTD20, KCTD3, KCTD5, KCTD7, KCTD9, KDM1B, KDM3A, KDM5B, KDM6B,
KDM8, KEL, KHDRBS3, KHK, KHNYN, KHSRP, KIAA0040, KIAA0408, KIAA0513, KIAA0586, KIAA1328, KIAA2013, KIF11, KIF14, KIF17, KIF18B, KIF1C, KIF20B, KIF22, KIF23, KIF24, KIF27, KIF3C, KIF4A, KIFC1,
KIFC3, KIRREL3, KISS1, KIZ, KLF1, KLF9, KLHDC10, KLHDC2, KLHDC4, KLHDC7A, KLHDC8A, KLHL1, KLHL13, KLHL14, KLHL2, KLHL20, KLHL29, KLHL32, KLHL33, KLHL35, KLHL4, KLHL40, KLHL41, KLHL42, KLK1,
KLKB1, KLRG1, KMT2B, KMT2D, KNDC1, KNG1, KPNA7, KPTN, KRT10, KRT18, KRT24, KRT25, KRT32, KRT34, KRT5, KRT72, KRT8, KRT82, KRTCAP3, KSR1, KTI12, KTN1, KY, KYAT3, L3MBTL3,
LACTBL1, LAMA3, LAMP1, LANCL1, LARS2, LBP, LCAT, LCK, LCN6, LCOR, LDAH, LDB2, LDHD, LDLRAD1, LDLRAD2, LDLRAD3, LDLRAD4, LEF1, LEMD2, LEO1, LEP, LETM1, LETM2, LGALS3, LGI1,
LHCGR, LHFPL7, LHX2, LHX4, LHX6, LHX8, LHX9, LIF, LIG1, LIMK1, LIMK2, LIMS2, LIN37, LIN52, LIN54, LIN7A, LIN7B, LINS1, LITAF, LLPH, LMBR1L, LMBRD1, LMF1, LMF2, LMLN,
LMNA, LMO4-2, LMTK1, LMTK2, LMX1B, LNP1, LNPEP, LNPK, LNX2, LOC100152150, LOC100152206, LOC100152428, LOC100152824, LOC100152878, LOC100153093, LOC100153094, LOC100153261, LOC100153360, LOC100153490, LOC100153496, LOC100153863, LOC100153925, LOC100154179, LOC100154405, LOC100154723,
LOC100155088, LOC100155138, LOC100155267, LOC100155678, LOC100156062, LOC100156107, LOC100156142, LOC100156225, LOC100156904, LOC100157086, LOC100157169, LOC100157267, LOC100157950, LOC100157987, LOC100510975, LOC100511340, LOC100511607, LOC100511675, LOC100511937, LOC100511945, LOC100512033, LOC100512238, LOC100512836, LOC100512926, LOC100512976,
LOC100513011, LOC100513259, LOC100513291, LOC100513415, LOC100513557, LOC100513817, LOC100513863, LOC100514009, LOC100514282, LOC100514671, LOC100515042, LOC100515044, LOC100515166, LOC100515559, LOC100515643, LOC100516039, LOC100516093, LOC100516454, LOC100516720, LOC100516797, LOC100517285, LOC100517524, LOC100517545, LOC100517771, LOC100518442,
LOC100518616, LOC100519177, LOC100519326, LOC100519659, LOC100519674, LOC100520168, LOC100520313, LOC100520329, LOC100520342, LOC100520442, LOC100520491, LOC100520757, LOC100520991, LOC100521232, LOC100521877, LOC100522088, LOC100522130, LOC100522145, LOC100522401, LOC100523244, LOC100523310, LOC100523420, LOC100523670, LOC100523805, LOC100523835,
LOC100524144, LOC100524576, LOC100524737, LOC100524873, LOC100525026, LOC100525318, LOC100525350, LOC100620339, LOC100620521, LOC100622415, LOC100622424, LOC100622590, LOC100622779, LOC100624085, LOC100624149, LOC100624226, LOC100624683, LOC100625810, LOC100628183, LOC100736569, LOC100736607, LOC100737069, LOC100737180, LOC100737912, LOC100738083,
LOC100738412, LOC100738642, LOC100738739, LOC100739490, LOC102158088, LOC102165484, LOC102165928, LOC102167001, LOC106504191, LOC106504368, LOC106504545, LOC106505000, LOC106506400, LOC106510297, LOC110255204, LOC110255217, LOC110255326, LOC110255769, LOC110256239, LOC110256445, LOC110256446, LOC110257692, LOC110257935, LOC110258087, LOC110258123,
LOC110258217, LOC110258620, LOC110258631, LOC110258900, LOC110258939, LOC110258963, LOC110258967, LOC110261298, LOC110262260, LOC396700, LOC641352, LONP2, LONRF1, LONRF2, LONRF3, LOXL2, LOXL4, LPAR3, LPCAT2, LRCH2, LRFN2, LRFN5, LRIF1, LRIG3, LRIT1,
LRP11, LRP12, LRP2, LRP8, LRRC1, LRRC18, LRRC2, LRRC24, LRRC32, LRRC4, LRRC40, LRRC41, LRRC43, LRRC49, LRRC57, LRRC63, LRRC75B, LRRC8B, LRRIQ1, LRRK1, LRRN2, LRRTM4, LRSAM1, LRWD1, LSAMP,
LSG1, LSM11, LSM14A, LSM3, LTB4R, LTBR, LTN1, LTV1, LUC7L, LY6H, LY9, LYPD1, LYPLA2, LZIC, LZTFL1, LZTR1, MAD2L1, MAD2L2, MAFK, MAGEB18, MAGI1, MAGI3, MAIP1, MAMDC4, MAML2,
MAN1C1, MAN2A2, MANBA, MANF, MAP1LC3A, MAP2K5, MAP3K12, MAP3K13, MAP3K20, MAP3K21, MAP3K8, MAP4K1, MAP6, MAP7D1, MAP9, MAPK4, MARCHF8, MARCO, MARVELD3, MASP1, MAST2, MAT2B, MATN1, MATN2, MAU2,
MBOAT7, MBTPS1, MC3R, MCAM, MCAT, MCCD1, MCEE, MCF2, MCHR1, MCM10, MCM3, MCM9, MCRIP2, MCRS1, MCTP2, MCUB, MCUR1, MDC1, MDFI, MDK, MDN1, ME2, ME3, MED10, MED15,
MED17, MED24, MED25, MED7, MED8, MEGF11, MEGF8, MEIS3, MELK, MEMO1, MEOX1, MEPCE, MERTK, MESP1, METAP1, METAP1D, METRNL, METTL1, METTL21A, METTL25B, METTL4, METTL5, METTL9, MFAP2, MFAP3,
MFAP3L, MFAP5, MFN2, MFSD11, MFSD2B, MGAT3, MGAT4D, MGAT5, MGAT5B, MGME1, MGRN1, MIA3, MIB2, MICAL1, MICALL1, MICALL2, MICU3, MID1IP1, MIDEAS, MIER1, MIF, MIF4GD, MIGA1, MIMS2, MINAR1,
MINDY3, MINDY4, MIOS, MIR100, MIR103-1, MIR124A-2, MIR1285, MIR146B, MIR187, MIR196A-2, MIR205, MIR218-1, MIR2411, MIR32, MIR34A, MIR362, MIR411, MIR429, MIR484, MIR504, MIR551A, MIR652, MIR744, MIR9-1, MIR98,
MIR99A, MIR99B, MKKS, MKRN2, MLH1, MLIP, MLLT3, MLN, MLXIPL, MMAB, MMGT1, MMP15, MMP24, MMP27, MN1, MND1, MNX1, MOB3C, MOGAT2, MOK, MON1A, MON1B, MORC3, MORN4, MOSPD2,
MOV10, MOXD1, MPG, MPHOSPH8, MPL, MPLKIP, MPP7, MR1, MRAP2, MRE11, MREG, MRM1, MRM3, MROH6, MRPL1, MRPL12, MRPL14, MRPL19, MRPL20, MRPL28, MRPL3, MRPL35, MRPL38, MRPL43, MRPL45,
MRPL46, MRPL47, MRPL48, MRPL50, MRPL52, MRPL53, MRPS11, MRPS17, MRPS18A, MRPS2, MRPS24, MRPS25, MRPS27, MRPS34, MRPS35, MRPS5, MRPS6, MRRF, MS4A12, MSANTD2, MSH2, MSH5, MSI1, MSI2, MSL1,
MSR1, MSX1, MT-2B, MT1A, MTAP, MTARC1, MTCP1, MTERF1, MTERF2, MTERF3, MTF1, MTF2, MTFR1, MTFR1L, MTFR2, MTHFD2, MTHFSD, MTIF2, MTM1, MTMR1, MTMR10, MTMR11, MTMR14, MTMR9, MTO1,
MTOR, MTREX, MTX1, MUSK, MVK, MVP, MX2, MYBBP1A, MYBPH, MYC, MYCL, MYCN, MYCT1, MYF6, MYH14, MYH7, MYL2, MYLIP, MYLK, MYLK2, MYO16, MYO1G, MYOM2, MYPOP, MYT1L,
N4BP2, N4BP3, NAA16, NAA30, NAA35, NAA38, NAAA, NAALADL2, NABP2, NACAD, NAGLU, NAGPA, NALF2, NANOG, NANOS1, NAPB, NAPG, NARS2, NCAPD3, NCAPG, NCAPH, NCBP3, NCCRP1, NCF2, NCF4,
NCKAP5, NCKIPSD, NCLN, NCMAP, NCOA7, NCR2, NDC1, NDOR1, NDP, NDST3, NDUFA1, NDUFA10, NDUFA3, NDUFA5, NDUFA8, NDUFAF1, NDUFAF3, NDUFAF7, NDUFB1, NDUFB11, NDUFB4, NDUFB5, NDUFB6, NDUFB9, NDUFS1,
NDUFS5, NDUFS6, NEBL, NECAP2, NECTIN3, NEDD8, NEDD9, NEFL, NEFM, NEGR1, NEIL1, NEIL3, NEK1, NEK10, NEK3, NEK4, NEK5, NEK6, NEK7, NELFA, NELFB, NELL2, NEMF, NETO1, NEURL1,
NEURL3, NEURL4, NEUROD1, NFATC2, NFATC2IP, NFKBIE, NFRKB, NFX1, NFXL1, NFYC, NGB, NGDN, NHERF1, NHLH2, NHLRC2, NHSL2, NHSL3, NID2, NIM1K, NIP7, NIPAL1, NIPAL3, NIPAL4, NIPSNAP1, NIT2,
NKAP, NKIRAS1, NKIRAS2, NKX1-2, NKX2-1, NKX2-4, NKX2-8, NKX3-1, NKX6-1, NLE1, NLGN1, NLN, NLRC3, NLRP3, NMBR, NMD3, NME3, NME6, NMI, NMNAT2, NMRK2, NMUR1, NMUR2, NOAZFP, NOC3L,
NOC4L, NOL10, NOL4, NOL6, NOLC1, NOPCHAP1, NOS1AP, NOS2, NOX3, NOX4, NOXA1, NPAS2, NPAS3, NPAT, NPC1, NPFF, NPFFR2, NPHP3, NPLOC4, NPM3, NPR2, NPRL3, NPSR1, NPTXR, NPY1R,
NQO2, NR0B1, NR1D1, NR1H2, NR2C1, NR2C2AP, NR2E1, NR2F1, NR4A2, NR5A1, NR5A2, NRARP, NRIP2, NRIP3, NRK, NRL, NSD1, NSDHL, NSF, NSFL1C, NSRP1, NSUN2, NSUN4, NSUN7, NT5C,
NT5E, NTF4, NTHL1, NTM, NTN4, NTN5, NTNG1, NTPCR, NUBP1, NUBP2, NUDC, NUDT13, NUDT17, NUDT2, NUF2, NUP107, NUP133, NUP188, NUP210L, NUP35, NUP42, NUP54, NUS1, NUTF2, NXPH2,
NXT1, OAS1, OASL, OAT, OBI1, OBP2B, OCRL, OCSTAMP, ODAD4, ODF1, ODF2L, OGFOD2, OGFOD3, OGG1, OIP5, OIT3, OLF42-3, OLFM3, OLFML2A, OLFML3, OLIG1, ONECUT2, OPA1, OPRK1, OR10A4,
OR10S1, OR10Z1, OR11H7, OR13C3, OR13C8, OR2K2, OR4E1, OR4E2, OR51C1P, OR51F1, OR52H1, OR52N5, OR5C1, OR6K3, OR6K6, OR6N2, ORAI1, ORAI2, ORC1, ORC3, ORC5, OSBP2, OSBPL10, OSBPL1A, OSBPL3,
OSBPL5, OSBPL6, OSGEPL1, OSGIN2, OSR1, OSTC, OTC, OTOGL, OTOP3, OTUD4, OTULIN, OTULINL, OXNAD1, OXSM, P2RX1, P2RX6, P2RY10, P2RY14, P2RY6, P3H1, P3H3, P4HA2, PACS1, PACSIN1, PACSIN2,
PADI2, PADI4, PAF1, PAFAH1B3, PAG1, PAH, PAK1IP1, PAK3, PALM2AKAP2, PALMD, PALS1, PALS2, PAMR1, PANK1, PAPOLG, PAQR3, PAQR4, PAQR6, PAQR9, PARD6B, PARD6G, PARP11, PARP12, PARP3, PARP4,
PARPBP, PARVG, PATZ1, PAX5, PBDC1, PBK, PCBD1, PCCA, PCDH1, PCDH9, PCED1A, PCGF3, PCGF5, PCGF6, PCLO, PCMT1, PCNX2, PCP4L1, PCSK2, PCSK4, PCSK6, PCSK9, PCYOX1L, PCYT1B, PDAP1,
PDC, PDCD5, PDCD7, PDCL, PDCL3, PDE10A, PDE11A, PDE1A, PDE1B, PDE1C, PDE6C, PDE6D, PDE7B, PDE9A, PDGFA, PDGFD, PDGFRL, PDIA2, PDK4, PDPK1, PDPN, PDPR, PDSS1, PDXK, PDYN,
PDZD7, PDZRN3, PDZRN4, PEAR1, PEBP1, PECR, PEF1, PELO, PELP1, PENK, PEPD, PER1, PEX11A, PEX13, PEX14, PEX3, PEX6, PFDN2, PFDN4, PFDN6, PFKFB2, PFKM, PGAM5, PGAP3, PGAP6,
PGM2, PGM3, PGRMC1, PHB2, PHC1, PHF1, PHF10, PHF12, PHF14, PHF24, PHF7, PHF8, PHKB, PHLPP1, PHLPP2, PHOSPHO1, PHTF1, PHYHD1, PHYHIP, PHYKPL, PI15, PI16, PI4KB, PIANP, PIAS3,
PIAS4, PICK1, PIDD1, PIEZO2, PIF1, PIGO, PIGP, PIGV, PIGZ, PIH1D1, PIK3C2G, PIK3CD, PIK3IP1, PIK3R4, PIKFYVE, PIP4P1, PIP4P2, PIR, PISD, PITPNM2, PITPNM3, PITRM1, PITX2, PITX3, PIWIL1,
PJA1, PJVK, PKD2, PKD2L1, PKDCC, PKLR, PKN3, PKNOX2, PKP1, PKP4, PLA1A, PLA2G1B, PLAA, PLAAT3, PLAC8, PLAC9, PLAG1, PLAT, PLAU, PLCB2, PLCE1, PLCG2, PLCH1, PLCL1, PLCL2,
PLCXD3, PLD1, PLD2, PLD4, PLEK, PLEK2, PLEKHA1, PLEKHA2, PLEKHA5, PLEKHA6, PLEKHG2, PLEKHG3, PLEKHG5, PLEKHH2, PLEKHM2, PLEKHO1, PLEKHS1, PLIN2, PLIN3, PLK3, PLK4, PLLP, PLOD1, PLOD3, PLP1,
PLPP2, PLPP5, PLPP7, PLPPR5, PLSCR5, PLXDC1, PM20D1, PM20D2, PML, PMP2, PMPCB, PNKP, PNLIP, PNO1, PNOC, PNPLA4, PNPLA8, POC1B, POFUT1, POFUT2, POGK, POGLUT1, POGLUT3, POLD2, POLDIP2,
POLE, POLG, POLI, POLL, POLR1D, POLR1F, POLR1H, POLR2H, POLR2J, POLR3B, POLR3C, POLR3F, POLR3GL, POMT2, PON1, POP4, POP7, POU2AF1, POU3F4, POU6F2, PPAT, PPEF1, PPFIBP1, PPHLN1, PPIH,
PPIP5K1, PPL, PPM1G, PPM1J, PPM1L, PPM1M, PPME1, PPP1R10, PPP1R13L, PPP1R16B, PPP1R21, PPP1R26, PPP1R3B, PPP1R7, PPP1R8, PPP1R9B, PPP2R2C, PPP2R3A, PPP2R5B, PPP3R1, PPP6R2, PPP6R3, PPTC7, PRAP1, PRDM10,
PRDM12, PRDM15, PRDM5, PRDM6, PRDX4, PREX2, PRF1, PRICKLE2, PRICKLE3, PRIM1, PRKAA2, PRKAG2, PRKAG3, PRKAR1B, PRKCH, PRKD2, PRKG1, PRKRA, PRLR, PRM2, PRMT1, PROCR, PROK1, PROX1, PROX2,
PRPF3, PRPF31, PRPF39, PRPF4, PRPS2, PRR15, PRR35, PRRC2B, PRRG2, PRRT2, PRSS12, PRSS16, PRSS22, PRSS23, PRSS36, PRSS53, PRSS55, PRSS56, PRTFDC1, PRUNE1, PRXL2B, PRXL2C, PSD, PSD3, PSEN2
